# PD021123

Organism: Homo sapiens
Source: Probes & Drugs

Targets (4):
- PTGER1 (prostaglandin E receptor 1): agonist; biochemical pActivity 8.1
- PTGER2 (prostaglandin E receptor 2): agonist; biochemical pActivity 6.1
- PTGER3 (prostaglandin E receptor 3): agonist; biochemical pActivity 8.4
- PTGER4 (prostaglandin E receptor 4): agonist
